detection of chemical stimulus involved in sensory perception of taste
Drosophila melanogaster, Gene Ontology annotations

The series of events involved in the perception of taste in which a gustatory chemical stimulus is received and converted into a molecular signal.

Identifier: GO:0050912
Synonyms: perception of taste, detection of chemical stimulus; perception of taste, sensory detection of chemical stimulus; perception of taste, sensory transduction of chemical stimulus; sensory detection of chemical stimulus during perception of taste; sensory detection of taste; sensory transduction of chemical stimulus during perception of taste
Parent terms: is a detection of chemical stimulus involved in sensory perception; part of sensory perception of taste
Child terms with annotated genes: detection of chemical stimulus involved in sensory perception of bitter taste (6); detection of chemical stimulus involved in sensory perception of sour taste (1); detection of chemical stimulus involved in sensory perception of sweet taste (11)
Aspect: biological process
Evidence codes: IDA direct assay; IEA electronic annotation; IGI genetic interaction; IMP mutant phenotype; ISS sequence or structural similarity; NAS non-traceable author statement

Genes annotated directly (19):
- alka (alkaliphile): involved in, IDA PMID:36941450
- Gr22b (Gustatory receptor 22b): involved in, ISS PMID:14608037
- Gr22d (Gustatory receptor 22d): involved in, ISS PMID:14608037
- Gr2a (Gustatory receptor 2a): involved in, NAS PMID:10710312; NAS PMID:11516643
- Gr58b (Gustatory receptor 58b): involved in, NAS PMID:10710312; NAS PMID:11516643
- Gr59e (Gustatory receptor 59e): involved in, NAS PMID:10710312; NAS PMID:11516643
- Gr59f (Gustatory receptor 59f): involved in, NAS PMID:10710312; NAS PMID:11516643
- Gr5a (Gustatory receptor 5a): involved in, IDA PMID:14523229; IMP PMID:19026541; IEA
- Gr63a (Gustatory receptor 63a): involved in, NAS PMID:11516643
- Gr64a (Gustatory receptor 64a): involved in, IGI with Gr64f PMID:19026541; IEA
- Gr64d (Gustatory receptor 64d): involved in, NAS PMID:11516643; IMP PMID:37202372; IEA
- Gr64f (Gustatory receptor 64f): involved in, IMP PMID:19026541; IEA
- Gr66a (Gustatory receptor 66a): involved in, NAS PMID:11516643
- Gr68a (Gustatory receptor 68a): involved in, NAS PMID:11516643
- Gr89a (Gustatory receptor 89a): involved in, ISS PMID:14608037
- Gr8a (Gustatory receptor 8a): involved in, NAS PMID:11516643
- Gr9a (Gustatory receptor 9a): involved in, ISS PMID:14608037
- Ir56d (Ionotropic receptor 56d): involved in, IMP PMID:37202372
- Ir76b (Ionotropic receptor 76b): involved in, IDA PMID:27982028; IDA PMID:28099851

Genes annotated directly: involved in, IEA (35):
Gr21a, Gr39a, Gr43a, Gr47b, Gr28a, Gr22c, Gr28b, Gr93b, Gr22f, Gr93a, Gr36a, Gr59a, Gr59c, Gr77a, Gr93c, Gr64c, Gr93d, Gr36c, Gr22a, Gr57a, Gr23a, Gr39b, Gr64e, Gr64b, Gr92a,
Gr36b, Gr47a, Gr22e, Gr10a, Gr61a, Gr85a, Gr59b, Gr59d, Gr58c, Gr58a

Further genes annotated to more specific terms (8):
- Ac78C (Adenylyl cyclase 78C)
- Gr32a (Gustatory receptor 32a)
- Gr33a (Gustatory receptor 33a)
- Ir7a (Ionotropic receptor 7a)
- norpA (no receptor potential A)
- OtopLa (Otopetrin-like a)
- Tmc (Transmembrane channel-like)
- TrpA1 (Transient receptor potential cation channel A1)
